Organism: Mus musculus (genes given as human orthologs)
Source: Harmonizome dataset Allen Brain Atlas Adult Mouse Brain Tissue Gene Expression Profiles
Set type: tissue
Association: gene-tissue associations by differential expression of gene across tissues
Measurement: gene expression by in situ hybridization

High expression (1317):
C4orf17, ADAM7, TMPRSS15, FHOD3, ENTPD8, TNF, PLPP7, SCIN, BEST1, FZD10, SLC13A2, AIPL1, DNMT3L, ZNF169, BMP2K, NHLRC3, DTNA, OIP5, BPI, GOLGA4, CLNK, CCDC146, TAS2R31, CR2, ASB12,
NUBPL, UGT2A1, JADE2, RORC, ZNF354B, C16orf78, SCHIP1, SLC26A5, FBXL7, FIGLA, POLR1H, TRMT10C, LYZL1, ZNF14, CTDP1, PPARA, CRABP1, PRSS45P, FREM2, CDKN2A, ASCC3, SNX10, NDUFAF8, AGBL3, MYOT,
JPT1, TERB1, TMEM126A, PUM1, KLHL32, STRN4, VAMP5, TNNC1, SLC7A7, GLI2, C1QTNF6, TSPEAR, CST6, ZBTB26, IGSF1, WWOX, ANKRD17, RGS18, NEDD1, TBK1, NEUROG2, ZBED5, FBXO4, OSGEPL1, WDR70,
NBEAL2, TNFSF4, GATC, ZNF394, SAMD12, YDJC, TERB2, NXPE4, GDPD4, TBX22, MOV10L1, PEDS1, ETFBKMT, ECHDC2, KRT36, NUDT15, SRSF9, BCDIN3D, SENP1, SIRPB1, CEP170, TMEM240, GK5, EFCAB6, UBD,
ZNF786, SPATA22, FER1L5, CD40LG, HOXB4, CD70, SMAD9, LINGO1, PBK, DDX3Y, TPH1, GK, ZMYND15, EIF5B, SIX5, SERPINA12, HLTF, DPP4, ZNF839, KCNK6, GEMIN6, ADAM20, LRRC19, AKAP14, GLT8D2,
TICAM1, POLE4, BARD1, TMEM40, NCCRP1, ADAMTS13, SCRT2, CCNYL1, KIAA0040, TMEM63C, TAS2R10, ALDH3A1, KBTBD12, FTH1, TDRD6, SMNDC1, LLPH, ARSI, FAM117B, TMPRSS11F, TCEANC, ALKBH1, SPATA25, SLCO1A2, UBE2B,
CFAP20DC, CIB4, TUBGCP2, SYF2, SMPX, IL11RA, GDF2, GPR141, PRDM1, GXYLT1, BACH2, BPIFA2, PROM1, MAGEB18, LIPT1, TMEM107, CD48, POT1, XKR5, TPRG1, OR7C1, RAPSN, USP37, ZNF182, LAS1L,
C9orf40, DUOX1, NUP210L, PPP1R12A, QRFPR, CLEC4A, FBXO47, OGA, OAS2, PNRC2, AMBP, SETDB1, TRIM47, LIG4, SMC4, ZNF524, DSG1, MTR, CERS3, PTPN1, SNW1, EXD2, SLC5A8, MMP21, PRRG1,
CYB5A, DDR2, PDLIM1, LTO1, PCDHA2, FBXL14, PRRT4, GDF5, GSTM1, PUS10, TFPI2, WDR33, BRPF3, TMEM114, TBC1D14, CLEC1A, FAR1, UXT, PPP1R3B, A3GALT2, PRPS1L1, DDX6, MARCHF1, ABCA12, FCRL5,
RBFOX2, KCNH6, NEIL2, RAD50, SCP2D1, CDH10, TRMT1L, HERC4, PEMT, TREM1, NCAM2, RPL7L1, SLC38A11, GPAT3, KCNMB2, KLRB1, BAK1, KCNG2, FAM234B, CCDC27, HIVEP1, CDKN3, CXADR, FAM162B, CFAP77,
CLEC10A, OR56A4, TMEM54, REG1A, SPAG8, NAPEPLD, LOC100505767, WDR48, COPZ1, PPP3R2, NGF, DNAJC5G, FCER1G, ZDHHC17, EHHADH, TNFAIP2, GLB1L3, SIAH1, ABI2, LIPH, PLD4, IKZF4, IPO5, TAF12, MYH13,
LAMA4, SH2D6, LRP5, P3H2, LDLRAD3, MIB1, MRGPRX3, FBRSL1, BRDT, MATCAP1, AMPD1, SAG, CDON, ACYP1, GABRR1, NLRP9, EFNA4, OR10A2, KANK1, SNAI3, FIRRM, BFSP2, KCNU1, BBS1, MIER1,
GJB4, LRRC66, SEC14L3, C6orf163, NINJ2, RASEF, NLGN1, TRAPPC3L, PCDHGA11, TDRD5, IL36B, CNGA1, ELP4, ATR, SLC1A7, UBQLN3, PLPP5, NFXL1, BANK1, ENDOG, GUF1, AKAP7, CNRIP1, C2orf81, TEX55,
ZCRB1, ZNF496, TMEM202, TRIP13, IDS, SLC35F1, KNTC1, CYP27B1, SFRP4, ATL1, KRT6B, EEF1AKMT2, GPR183, HCFC2, MED22, VPS29, ATP6V0D1, HFM1, LGSN, PLA2G1B, KIF4A, CDC26, MIPOL1, SLX9, VAC14,
SRD5A2, EMC2, OR52B2, DCST1, VWCE, TUBAL3, DECR2, PINX1, HSPG2, OSR2, ABI1, ELAPOR2, WDR17, OOSP2, RAB44, CCL1, NLGN2, KRTAP15-1, KCNB2, OR52I2, CPSF1, NEU4, SLC22A2, FAM47A, EVC,
RNF103, CLEC7A, TMTC3, SMCO2, DOK3, SIX6, UPF3B, SLC6A14, TPPP2, B3GNT3, PNPLA5, ELP5, SH3TC2, CHMP6, ATP6V0C, CHAC2, HELT, LYZL4, ALAS2, OR13J1, GADD45G, GRK4, PIN1, DEPDC1B, PPT1,
GADL1, TRAF4, MEGF6, DUSP23, RNF169, SPTAN1, PDE8A, LIPG, UPP2, CD2BP2, FPR2, OR52L1, AP5B1, CLDN9, CHAC1, ITGB6, VGLL2, VPS26A, SYNGR1, SLC25A41, FOXI1, PPP1R35, KRT1, CDK6, CHSY3,
PHF24, PTP4A3, UBE2D3, SOX6, DEDD, AGL, CENPO, SLC35D1, CCER1, SRR, SLC2A8, GDAP1L1, PCDH10, UGT2B17, LTK, TMEM215, MEI4, LOXL4, SASH3, RTP2, UGT2A2, PTPN21, CARNMT1, PCSK5, COX7A1,
CTTNBP2NL, ERICH1, SSB, FGF21, VPS50, MRNIP, ACOT1, GKN2, SCGB1A1, C1orf53, TLX2, FCN1, TM4SF20, CEP128, DMRTA1, NOL4, COX15, MAGOHB, IGSF21, ZNF729, IGSF8, EVI5, CES5A, SNAPC5, PLEK,
RNF138, UBE2E3, PIGX, UBE2E1, UBTF, PRSS12, WDR38, LARGE2, HOXA6, RTF1, RB1CC1, ZNHIT2, RAB8B, SAPCD2, PPP3CC, SERPINA5, CCDC175, HSP90AB1, FUBP3, RGS13, LANCL2, SUSD5, NSD3, BLVRB, GML,
NR0B2, INHBE, RANBP17, CCT6B, FXYD4, TESK1, CABP2, AKNA, SLCO4C1, KCNH3, SMIM20, PM20D2, INTS15, SCGB3A1, GNAI1, IFI16, PPM1H, CAP2, STON2, GLTPD2, PLAU, USP43, ZNF697, AHR, CMTM2,
MAP3K10, C1D, ARRDC5, MGA, GRB2, ERICH3, SKAP1, PIBF1, TECPR2, SLC30A10, SLC30A1, DDX3X, DNAJC19, METAP1, MGME1, CACNA1S, TRPM1, SIRPA, MAP2K2, CPA5, ENDOU, INAVA, UBE2W, ANKEF1, C5AR2,
EXT2, MAPK10, NFKBID, RAPGEF5, CXXC1, SNAPC2, GNL1, TNFSF8, BCORL1, ADGRB1, ORC2, MAN2B2, OSBPL11, HIVEP3, TNIK, FARP1, RAB12, TTYH1, PSME3, NOXRED1, TOX, SUN3, DOCK8, CXCL12, PIERCE1,
KMT2E, TMEM74, TRIM21, OR4C45, SNX7, OR2AG1, ISY1-RAB43, KCNG3, RPE, DMRT1, DGKZ, CYCS, SSNA1, FUCA2, CRYBB3, GAREM1, SLC12A1, DISP3, BDP1, NAA25, PTPRT, SLFN12L, MCTP1, FABP1, RHOF,
OR6K2, PCDHA10, CFAP299, IRAK1BP1, TEKT3, KIAA1549L, DHX9, FAM32A, TSSK2, MYSM1, KCNT2, GDF15, FRY, RNF183, ARHGAP42, VAPA, CCNJ, ARL14, NUP188, AQP7, NUP155, KCTD4, PRPSAP1, GNGT1, C11orf96,
THRB, FGF16, SYP, SLC37A2, CFAP58, AP1M2, SLC35F5, CDK13, TRIM6, DPYS, S100A4, PIGG, DNTT, IPO7, FZD6, ANKRD39, EGFL6, RAP2A, BICDL2, NLRP4, ATG5, MPLKIP, KIFBP, SLC22A6, SLC16A7,
MATN2, SLC23A3, IL1RN, PUS3, ANGPTL4, NLN, RIPK1, ACOT4, PIGB, L3HYPDH, RNF186, CD2AP, STRA13, WDR27, PSME4, FOXJ2, SERPINA11, POLR2K, CRY1, SEC61A2, CFAP90, TADA2A, CIMIP4, OR1L6, ZC3H11D,
SHLD2, SACK1E, TFR2, ANKRD1, CCDC185, LYPD5, ACO1, CIB1, TRUB2, VPS33A, DENND1A, MYO1G, MSS51, STAT2, DOHH, SPRED1, HDDC2, SHC2, CNTN4, SULT2B1, ZNF43, MED9, TARBP2, DNAJB9, ACOT9,
FSCN2, LDHA, PACS1, MTFP1, PKN1, CD300LB, DDX50, PADI4, IQCK, OTUB2, PI4K2B, FCHO1, EXOC3L4, HNF1A, SLC22A14, STEEP1, PRDM6, PIANP, PCNX2, SCN3A, SYN2, LEMD3, CACNG1, KLHL34, PTF1A,
CBL, ZNF22, ARL16, FAM124A, ADAMTS16, METTL27, LOC730159, PRPF38A, TM2D2, DHRS9, SELENOV, PIGW, SORL1, TMEM266, HOXC9, ELP1, PNMA5, RNASE1, MTX2, FBXO48, GRK3, CKLF, NDC80, NPVF, DMXL2,
TNN, CRK, CEACAM20, USP39, DHX35, OTOP2, CLRN3, RHOH, RBM19, USP27X, VWDE, EXOC5, CHL1, PTPRH, PRMT6, WNT7A, CSPG5, CCDC182, OR1I1, TTPAL, WDR25, CLTC, ENPP4, MRPL16, TECRL,
VPS8, NUDT7, POLK, ATG9B, GBP3, MCOLN3, UBTD2, LSS, FXYD5, LY9, MORN4, ZNF286A, SMOC2, FRAS1, CACNG3, GALNT7, NMB, NT5C3A, RFLNB, USP51, H3C15, ZFYVE26, OTULINL, RNF7, FOSB,
ARHGAP1, HAS2, SLC16A12, ADGRL1, KIF21B, BLTP3B, EIF1AY, DKKL1, CCL5, SCYL3, FLVCR1, SOX17, SCN2A, UTP15, HERPUD2, SLC12A6, E4F1, TRAPPC6A, SLC16A2, SIM1, LIN54, FRMD6, CSNK1A1, SETDB2, ERI1,
JAK1, SLC45A2, FBXW7, ARMC2, IDO2, SLC9B1, DHX57, PAMR1, KDM2B, GPRC5A, MCL1, CHST14, TSPAN3, KIF2A, RIMBP2, SLC11A1, MAPK12, RAB33A, UBE2D1, LRRC30, C2CD4C, KANK3, TBC1D12, IKZF3, SERPINB7,
NDST3, NFYB, PCDHB5, USP42, RRAGD, NCF1, ARHGAP32, KNL1, ICAM2, PRDM10, LRRIQ3, OTOF, CDH16, FMO2, SYNGAP1, ADAM10, TMEM121, PRDM4, GPATCH8, NAA40, CSPP1, STX11, TEX9, FAM90A1, S100G,
C4orf36, ARFGEF3, POLR2D, KAT2A, FEN1, PITPNM2, CFP, IL36A, BOLA1, CHD5, HOXD4, SEC61B, SUCLG2, DUSP6, CPSF4L, DUSP14, TBC1D32, CLPB, ZDHHC1, OPHN1, COG3, LRRC3B, SRPK2, IRAK4, RBPMS,
GINS1, ZFP2, FFAR4, DHX16, DAPP1, FAT4, C10orf62, LAMC1, ZMYM2, ATP5MC1, NR1H4, LRMDA, POU4F3, EGR2, LAMTOR3, GHDC, METTL9, NTRK3, CHIC2, AP3M2, IFRD1, TMC2, TCEA3, REST, MED13L,
OR1D2, CATSPERD, IL20RB, TSHR, C17orf67, TBX2, NIPA2, RIPK2, SOX9, GPR35, C8G, S100A6, MYO3A, ABHD16B, EPHB6, PLCXD3, SYT17, PTBP2, GLMN, KRT82, PHF13, RAB2A, PIK3C3, IL5, C18ORF21,
ESYT2, SRPX, SYT4, MRPL40, TOMM40, LYPLAL1, SLITRK1, SPINK8, RBM22, IFIT1, FUT7, LMTK2, GRIN1, IL5RA, TAAR6, GPRC6A, SNTA1, CABIN1, NAT8B, GZMH, TMEM216, PFN4, SHISA4, TMEM127, MXD1,
MLIP, SLC6A19, GNL2, IBSP, CHTF8, ANKRD33B, SRD5A1, KALRN, MRPL50, GNG4, ATP2B4, MFSD2A, CALHM4, POLR1D, GRK5, TAF1, TAS1R2, EIF3E, PADI1, SERAC1, LRRC38, C1orf162, PTX3, AICDA, MSLN,
CDYL2, MAP4K1, LOC100129520, CLRN1, GATA1, TJP1, NUDT14, FGD1, NRTN, SPATA16, ARFIP1, NUMBL, FGFBP1, LDLRAD4, PPP3CB, LMLN, NCOR1, CORT, GIMAP8, WNT5B, WDR45, GIMAP1-GIMAP5, ITGA2B, ATXN7L3B, NPC1L1,
STXBP3, SH3RF3, TENT5D, BTBD16, FABP4, KIRREL2, SCAMP5, ZBTB39, FGF4, OR2T6, WNT5A, HACE1, RASA1, ATP9A, CAPG, BCL2A1, SLU7, NDUFS6, VIPR1, MYL4, RASL12, WDR82, KISS1, DCX, EXOC3,
RBM7, TNFSF15, IFT56, RGS12, ASIC3, DHX38, LPAR1, CACNA2D1, TARDBP, OR51D1, ACTR1B, GPR160, ACBD7, RPRD1A, GPATCH2L, PMEPA1, DACT2, ANKRA2, FAM171A1, NPHS1, MROH6, CCL11, BRINP2, MAPK8IP3, LSM11,
AQP8, SF3B2, UVSSA, GPR19, FOXK2, CTNND2, SYT16, NHLRC2, CA1, GBX1, ALPK3, RAC3, C14orf180, PGLYRP3, MYO9A, KIF17, NMUR2, FAM171B, MARCHF11, NSUN4, ABCC5, MAP3K9, ATG2B, SORT1, UTP25,
BTAF1, CDK9, SLC16A8, IL17A, SHC4, PRND, SEBOX, MCM9, MSRB3, YY1, ABHD8, SLC38A9, PJA1, ZFP28, LZTFL1, IGBP1, CASP4, PIP5K1A, SCFD2, HEPHL1, RIPOR1, USP44, DUSP18, DDIT3, COX4I2,
CEP89, MMD, NID1, ZNF420, AMIGO1, PPP1R3F, GHRL, PLEKHA3, SLC51B, TMEM50A, SP3, SH3GLB2, ORMDL2, GRAMD2A, FRRS1L, TLK1, HOXA7, ABHD2, ZSCAN21, PGAM1, INHBC, F2RL2, CAMK1, PKP4, TNFRSF8,
POLR1F, LBR, ARHGEF28, NWD2, CCN3, RASAL1, C5orf46, TRIM8, DUSP3, NECTIN3, SNCA, SAR1A, APOF, NR5A1, LARGE1, DUSP2, AHSG, RBBP9, MST1, TFDP1, SCEL, TAF6L, GNAI3, ZNF516, EPC1,
CCDC154, MAP1S, CHMP1B, PSMA1, ZNF569, ARID3B, TRDMT1, TPM3, LSP1, PARP16, CDH13, CD3D, CIMAP1C, PKNOX2, KDM5A, PNPLA1, SELP, NSG2, ADCK1, MMP16, IFNGR2, NEO1, FAM161A, PTEN, NBEA,
SLC26A3, NIT1, TRPV2, SEPTIN9, SLC22A4, STMND1, SLC27A3, OC90, SLC9A9, PTPN2, SZRD1, PIGC, SMG1, ADH1C, PTPRM, GDA, EPOR, WNT2, EEPD1, UTP4, CSF2RA, GRB14, SMAP1, RIPOR3, RER1,
FRZB, C12orf57, FAT3, SKP2, TKTL1, CLP1, FASTKD3, PCDHA4, HSPA1L, ETF1, LMO4, LSR, SLC25A38, UBA1, CDH1, FOXA3, TCF15, LRRD1, AHDC1, ITGAV, TATDN3, INTS10, SLC6A2, DNAJC13, STEAP3,
FAM81A, DDN, RAB1A, LDHC, TMOD4, CPA4, FAM110D, CCDC73, ZC4H2, ZMYM6, MRPL33, BRD9, BMP3, ORMDL1, DOCK2, PPIL4, ZNF827, RABIF, EGR1, MBNL2, ZSWIM6, CHRNA2, CLOCK, CENPK, HKDC1,
STX7, HSPH1, LZTR1, ATP2B3, CDK17, CSMD1, RHOT2, RBM15, PTPDC1, SCUBE1, ARF3, EPOP, SDHB, MPDZ, TNKS2, TDRD1, MEGF9, APLP1, FBH1, SMARCAD1, MLANA, ENC1, NUPR1, GZMA, CREG2,
LRIG3, CCR10, PTGS2, MSANTD1, DARS2, SIL1, EFHC2, SLC5A12, TPPP, PAPSS1, FITM1, SUB1, EPHA3, ERCC1, CYP2C18, APOL2, CXXC5

Low expression (299):
XPO4 CDX4 WDR62 IL6ST AP4B1 ANXA10 KRT13 MAP3K8 KIF13B GRHPR AIFM2 PMEL NR1I3 ALX1 VSIG8 CCDC70 TMT1B SPINK5 ZFP92 SOFU1 LRRC39 TMEM120A POU2AF1 IQUB CD209
HOGA1 LOC100130301 OTUD7B FCGBP COL14A1 CSRNP1 PCOLCE2 NUP37 CYP1A2 HTR4 TKTL2 ATG2A SMG9 SMPDL3B PDLIM2 GAMT DTX3L TTC21A RTP4 MTMR2 CRLF1 OR11A1 PPOX SLC23A1 USH2A
GCA EDN3 CFAP141 ST8SIA6 AP5Z1 ST6GALNAC1 TSFM STAT5A PAPLN ZCWPW2 TMC5 NXN EML3 NHS FMC1 TK1 COX6B2 CENATAC H2BC10 UBE2D2 NAAA FHDC1 PDK3 CIITA PGD
POMC NHLH2 ZMPSTE24 MAD2L2 AQP5 SFTPD SOWAHD NEU2 WASHC4 KIF9 BORA TNNI1 CAD P2RX7 BOLA3 CENPL GPAM MME TRIOBP TMEM177 FBXO2 MPZ CCR7 B3GALT5 SLC25A20
DNAJC3 AMDHD1 TSSK3 GSDMD TRIM42 FKBP7 CA5B CATSPER1 TMEM120B PDE3A SCX CRB2 NXT2 ECM1 CENPN PCDHB16 LRPPRC NKIRAS2 SLITRK6 ACER2 FGF1 ADIPOR2 PCIF1 NYX CIDEC
HES6 RHOG CDKN2D SLC7A13 TOPBP1 FGFR3 GOLIM4 POU4F1 GSTO1 ALS2CL COL1A1 ZFX ELOVL2 LGALS4 RWDD4 ACRBP CLDN23 RGS10 ANLN CLGN SMIM19 CYS1 A4GNT DAP MTRR
TIMP4 GGH AGTR2 TATDN2 ACTA1 GPX1 GCKR IGF2BP1 ANAPC1 ZNF35 ANGPT4 SUN5 P2RX5 SLC43A1 SDSL DNALI1 SLC25A12 TSPO2 DCUN1D1 KRT27 KATNA1 RCAN3 HOXA9 DELE1 OSBPL6
RBM8A MED27 TC2N DNAJC12 CCR4 NDUFV3 ITGB4 ESRP2 FGFR2 NT5C1B POU3F4 PRSS42P LOC100505478 EI24 MEX3A ADCY6 ABCC10 CAVIN1 MDK TTC23L RCBTB1 METTL6 LAMTOR2 CACHD1 ELOVL1
LY75 PTGDR2 NETO2 FNTA LETM2 SLC2A5 TBC1D16 GOSR1 P2RX4 PDE11A C2CD2 SHARPIN ADGRG3 LAMB2 GBF1 THUMPD2 ARMC7 UACA TEKT1 FBN1 DOCK10 LAD1 USP54 RBM41 RSPO4
IL33 ITPRIPL1 FZD9 GMIP TMEM213 MSH4 EXOSC3 CARHSP1 LIAT1 SPIDR TRIM25 RBMS3 RPS24 TCF19 ATP2A3 SDR16C5 STK26 ADPRHL1 TPP1 BKGD GTF2A1L MSN TIMM17B STYK1 CLDN14
FBN2 ZHX3 BLMH GUCY2F PTPRCAP RGS1 TASL CARMIL2 C1QTNF5 GABPB2 SLC19A1 CEP192 ANTXR1 PRLR MIX23 NFKBIB KCNG4 UBE2Q1 BMP15 ITGAX FAM111A AMPD2 FAM149B1 EMILIN3 ENPP6
CNDP2 SAXO4 YIPF6 CIAPIN1 APBA3 FNTB MAB21L1 RHBDF2 XRCC6 RGS16 TIPRL ORC3 SLC38A4 SH3BGRL RARB NHSL1 LIAS FSD2 FAM216B INPP4B DMC1 PRAM1 PRSS36 RARS2

Set: Orbital area, medial part, layer 2
